Organism: Homo sapiens
Source: Harmonizome dataset DisGeNET Gene-Phenotype Associations
Set type: phenotype
Association: gene-phenotype associations curated from genetic association studies
Measurement: genetic association by data aggregation from genome-wide association and other genetic association studies

Genes (9):
- ACHE (acetylcholinesterase (Yt blood group))
- ADORA2A (adenosine A2a receptor)
- CYP2D6 (cytochrome P450 family 2 subfamily D member 6 (gene/pseudogene))
- TRH (thyrotropin releasing hormone)
- CHRM4 (cholinergic receptor muscarinic 4)
- ATP7A (ATPase copper transporting alpha)
- SCN8A (sodium voltage-gated channel alpha subunit 8)
- ADRB2 (adrenoceptor beta 2)
- HTR1A (5-hydroxytryptamine receptor 1A)

Gene set: Darkness Tremor
Link: https://www.disgenet.org/browser/0/1/0/C0234381
